Gene set: PMC10297881__F13
Species: Homo sapiens
Database: Harmonizome dataset PFOCR Pathway Figure Associations 2024
Description: Apoptosis and p53 signaling pathway in all analyzed groups (Pathway Figure Optical Character Recognition, )
Study: PMC10297881
Link: https://pfocr.wikipathways.org/figures/PMC10297881__F13.html
Set type: pathway
Association: protein-pathway associations extracted from figures in published literature
Measurement: association by literature curation

Genes (41):
- CCND2 (cyclin D2)
- ITPR3 (inositol 1,4,5-trisphosphate receptor type 3)
- CFLAR (CASP8 and FADD like apoptosis regulator)
- GTSE1 (G2 and S-phase expressed 1)
- TNFSF10 (TNF superfamily member 10)
- MAPK10 (mitogen-activated protein kinase 10)
- RRM2 (ribonucleotide reductase regulatory subunit M2)
- CTSL (cathepsin L)
- BIRC3 (baculoviral IAP repeat containing 3)
- SESN3 (sestrin 3)
- SESN1 (sestrin 1)
- PIK3CD (phosphatidylinositol-4,5-bisphosphate 3-kinase catalytic subunit delta)
- NGF (nerve growth factor)
- CDK6 (cyclin dependent kinase 6)
- ITPR1 (inositol 1,4,5-trisphosphate receptor type 1)
- IGF1 (insulin like growth factor 1)
- GADD45A (growth arrest and DNA damage inducible alpha)
- BCL2A1 (BCL2 related protein A1)
- LMNB1 (lamin B1)
- SIAH1 (siah E3 ubiquitin protein ligase 1)
- FOS (Fos proto-oncogene, AP-1 transcription factor subunit)
- DDB2 (damage specific DNA binding protein 2)
- CTSC (cathepsin C)
- TUBA4A (tubulin alpha 4a)
- CTSS (cathepsin S)
- BCL2L11 (BCL2 like 11)
- CCNB2 (cyclin B2)
- TNFRSF10A (TNF receptor superfamily member 10a)
- BCL2 (BCL2 apoptosis regulator)
- CTSO (cathepsin O)
- CDKN2A (cyclin dependent kinase inhibitor 2A)
- DDIT3 (DNA damage inducible transcript 3)
- PIK3R1 (phosphoinositide-3-kinase regulatory subunit 1)
- TNF (tumor necrosis factor)
- CDK1 (cyclin dependent kinase 1)
- CTSH (cathepsin H)
- SESN2 (sestrin 2)
- BIRC5 (baculoviral IAP repeat containing 5)
- IKBKB (inhibitor of nuclear factor kappa B kinase subunit beta)
- THBS1 (thrombospondin 1)
- GADD45B (growth arrest and DNA damage inducible beta)
